# RNA polymerase II regulatory region sequence-specific DNA binding

Organism: Mus musculus
Source: miEAA, miRPathDB GO Molecular function mature

microRNAs (5):
- mmu-miR-369-5p
- mmu-miR-135a-5p
- mmu-miR-2861
- mmu-miR-135b-5p
- mmu-miR-713
